Gene list: PMC4060771-170289.f1.pdf-675-EGFR EGFR
Species: Homo sapiens
Database: Enrichr library Rummagene kinases
Study: PMC4060771
Set type: gene sets mined from supplementary tables of open-access papers
Resource: https://rummagene.com/

Genes (53):
- BZW1 (basic leucine zipper and W2 domains 1)
- CD300A (CD300a molecule)
- CDH17 (cadherin 17)
- CEACAM1 (CEA cell adhesion molecule 1)
- CEACAM21 (CEA cell adhesion molecule 21)
- CEACAM5 (CEA cell adhesion molecule 5)
- CEACAM6 (CEA cell adhesion molecule 6)
- CEACAM7 (CEA cell adhesion molecule 7)
- CIT (citron rho-interacting serine/threonine kinase)
- CLCA1 (chloride channel accessory 1)
- CLRN3 (clarin 3)
- CTTNBP2NL (CTTNBP2 N-terminal like)
- ENPP2 (ectonucleotide pyrophosphatase/phosphodiesterase 2)
- FABP1 (fatty acid binding protein 1)
- FGL2 (fibrinogen like 2)
- GPX2 (glutathione peroxidase 2)
- ITGA1 (integrin subunit alpha 1)
- KBTBD2 (kelch repeat and BTB domain containing 2)
- KRT20 (keratin 20)
- LCP2 (lymphocyte cytosolic protein 2)
- LGALS4 (galectin 4)
- LNX2 (ligand of numb-protein X 2)
- LONRF3 (LON peptidase N-terminal domain and ring finger 3)
- NOXO1 (NADPH oxidase organizer 1)
- OLFM4 (olfactomedin 4)
- PADI2 (peptidyl arginine deiminase 2)
- PIGG (phosphatidylinositol glycan anchor biosynthesis class G (EMM blood group))
- PSD3 (pleckstrin and Sec7 domain containing 3)
- PSG1 (pregnancy specific beta-1-glycoprotein 1)
- PSG3 (pregnancy specific beta-1-glycoprotein 3)
- PSG4 (pregnancy specific beta-1-glycoprotein 4)
- PSG6 (pregnancy specific beta-1-glycoprotein 6)
- PSG7 (pregnancy specific beta-1-glycoprotein 7)
- PSG8 (pregnancy specific beta-1-glycoprotein 8)
- PSG9 (pregnancy specific beta-1-glycoprotein 9)
- PTPRC (protein tyrosine phosphatase receptor type C)
- PXMP4 (peroxisomal membrane protein 4)
- RBM33 (RNA binding motif protein 33)
- REEP1 (receptor accessory protein 1)
- REG1A (regenerating family member 1 alpha)
- REG1B (regenerating family member 1 beta)
- REG4 (regenerating family member 4)
- RNF6 (ring finger protein 6)
- SCIN (scinderin)
- SLC26A3 (solute carrier family 26 member 3)
- SPTBN1 (spectrin beta, non-erythrocytic 1)
- STEAP1 (STEAP family member 1)
- STEAP1B (STEAP family member 1B)
- STMN2 (stathmin 2)
- SYTL2 (synaptotagmin like 2)
- TMEM259 (transmembrane protein 259)
- WSCD1 (WSC domain sialate O sulfotransferase 1)
- ZMYM5 (zinc finger MYM-type containing 5)
